short-term memory (GO:0007614)
Caenorhabditis elegans, WormEnrichr library GO Biological Process 2018

Set type: genes annotated to a Gene Ontology biological process

Genes (17):
- acy-1 (adenylate cyclase)
- add-1 (Adducin-related protein 1;Class II aldolase/adducin N-terminal domain-containing protein)
- daf-16 (Forkhead box protein O)
- fkh-9 (Forkhead transcription factor fkh-9)
- gap-1 (C2 domain-containing protein;GTPase Activating Protein family;Ras GTPase-activating protein gap-1)
- gap-2 (Ras GTPase-activating protein gap-2)
- gap-3 (Ras-GAP domain-containing protein;SH2 domain-containing protein)
- glr-1 (Glutamate receptor 1)
- gpa-10 (Guanine nucleotide-binding protein alpha-10 subunit)
- irk-3 (IRK_C domain-containing protein;Inward rectifier potassium channel C-terminal domain-containing protein)
- ist-1 (IRS-type PTB domain-containing protein)
- let-60 (Ras protein let-60)
- nhr-153 (Nuclear hormone receptor family member nhr-153)
- nos-1 (Nanos-type domain-containing protein)
- srd-28 (Serpentine receptor class delta-28)
- str-131 (Serpentine receptor class r-10)
- syx-2 (Putative syntaxin-2)
